Transcription factor: ZBTB7C (zinc finger and BTB domain containing 7C)
Species: Homo sapiens
Database: ChEA3 tissue library, innate immunity
Content: genes co-expressed with the factor in samples of this tissue

Co-expressed genes (300):
PCOLCE2, ADTRP, MGST1, CES1, AKR1C3, AKR1C2, PRCD, MLPH, GALNT12, CORO2A, ABCG2, OR2A9P, RBP4, ACO1, FMNL2, SLC47A1, BHLHE41, ARHGEF34P, OPN3, VKORC1L1, FAM89A, GPD1, SELENON, ST6GALNAC6, ACOT4,
CYGB, TTC8, CTAGE4, PSD3, SLC30A3, ARHGEF5, ACOX1, SLC1A7, OR2A20P, ANKS6, OR6K3, VIT, IL36B, CAPN11, DCSTAMP, PCDH1, RP11-611L7.2, FGD5, PDE3B, KLHL6, AHCYL1, RETREG1, VAT1, SEL1L, VSTM2L,
RHOD, TSKU, TTC39B, PAQR5, ALAS1, DLX3, ATP2B3, ARHGEF28, ERGIC1, TRIM54, CALCOCO1, SNTB1, ZDHHC3, HES2, CCIN, PDCD6IP, GJB6, AKR1B1, VWA8, RALBP1, CORO6, ACP3, ACOT1, SPRING1, LDLRAP1,
KRT78, PPARG, CPNE6, DTX4, CASTOR2, FAM3B, KRT3, FAIM, NBPF1, TIE1, AC240274.1, CTAGE8, SLC29A1, CYP27A1, GPR153, CRABP2, RBPMS2, HMX3, COL11A2, TRIM35, AGPS, FANCE, SECISBP2L, MME, BTBD1,
ATP6AP1L, CLCA4, RDH10, RHOBTB2, NUDT4, XKRX, MSR1, TIPE3, AP000322.53, CH507-396I9.3, LTA4H, CLCN4, DOCK3, TFCP2L1, PEX12, OR6K4P, ACOT6, CCPG1, NPAS2, TTC7B, MINDY3, GABRA4, CHDH, DENND4C, P2RY1,
GLDN, THRA, SOX13, KRT79, NCEH1, SLAIN2, SFTPC, AC139712.2, CORO1C, SLC31A1, RMDN3, ADO, HOXB6, MYO6, OVOL1, TSPAN3, RETREG2, MAP7, LRRC28, TFRC, WNK1, UBE4B, PRSS33, KRT76, SSPN,
PEBP4, SCCPDH, ITIH5, ALDH3A2, LONRF2, SLC25A3P1, SOWAHC, GPRIN3, MYH14, CCSAP, TMEM38B, MT-ND4L, PPP1R13B, KLHL2, PHLDA3, USO1, MLXIPL, VPS53, RFLNB, PEX19, TMEM181, APOC4-APOC2, DIXDC1, TMEM117, ST13,
RASAL2, DNAJC5G, LRRC8A, OR2A1, IMPACT, AC019185.2, REEP3, NARS1, LOC102723475, LMO4, C9orf57, MADD, MOSPD1, CLIP4, AQP7P1, AOC3, SH3BP5, OR6K5P, OTUB2, AKR1C8, TMEM63A, RPL17P19, TNFSF14, SLC1A5, DDI2,
PAPSS1, IQSEC3, RP11-62H7.2, PLPP3, OSBPL1A, KIF16B, SEPTIN7P3, SLF2, PRKAR1A, HERC2P2, S100A1, ANKRD13B, SGPP1, SLC9A1, GIT1, KLHL29, CKMT1B, MINDY2, ABHD4, AMFR, CHRNA3, SC5D, UBXN2B, BIVM-ERCC5, STAC2,
ESCO1, SYP, CIAO1, STRN, ABHD10, PNMA8B, ACER2, ABCB9, CPM, RPS6KL1, CYP2A7, KCNH4, XIAP, CDC14B, ACER3, FBXO32, AL513122.1, PLCD1, EIF4EBP2, CHRNA1, MYOZ1, KB-226F1.5, RP11-864I4.1, ZDHHC8, MPL,
NDUFS1, RP11-153F5.3, CARMIL3, RGL3, MFSD6, TMEM163, ANOS1, TSPEAR, SLC38A12, CLDN7, SLC6A6, TRIM33, PLS1, HSD3B7, MGAT3, OSBPL11, ARFGEF1, SMIM14, MAN1A1, EXOC4, ATP6V1A, AC068279.3, LRRFIP1, SLC30A5, NT5CP2,
CD164, LUZP1, EPB41L1, GFOD1, PROS1, SVIL, SLC12A6, HTRA4, RTN4, TRHDE, PI4KAP2, CYB5A, OTUD7B, UBQLN1, UNC13B, AC006483.5, GTF3C1, TEX2, MRTFB, ZNF528, KIAA0319L, AC006116.13, RHOQ, SLC28A3, EPAS1
